GO term: regulation of bone remodeling
Species: Danio rerio
Database: Gene Ontology annotations
Description: Any process that modulates the frequency, rate or extent of bone remodeling, the processes of bone formation and resorption that combine to maintain skeletal integrity.
Identifier: GO:0046850
Synonyms: regulation of bone remodelling
Parent terms: is a regulation of tissue remodeling
Regulates: regulates bone remodeling
Child terms with annotated genes: regulation of bone resorption (4); negative regulation of bone remodeling (1)
Aspect: biological process
Evidence codes: IBA biological aspect of ancestor; IEP expression pattern; IMP mutant phenotype

Genes annotated directly (2):
- suco (SUN domain containing ossification factor): involved in, IBA
- fgf8a (fibroblast growth factor 8a): acts upstream of or within, IEP PMID:17448458; IMP PMID:17448458

Further genes annotated to more specific terms (4):
gpr137ba, tmem64, tnfrsf11a, lrp5
